# PMC3702285-cddis2013211x6.pdf-2-ZNF484 ZNF484

Organism: Homo sapiens
Source: Enrichr library Rummagene transcription factors
Set type: gene sets mined from supplementary tables of open-access papers
Resource: https://rummagene.com/

Genes (39):
UACA, DPH3P1, DNAJB14, EPDR1, RMDN2, CHM, CACNA1G, KATNBL1, ANTXR1, SCOC, AGL, TMEM106B, MBNL2, RNF141, KATNAL1, PHTF2, PRRG1, SUGCT, SCAF11, MYOZ3, CAB39L, NSRP1, PAPPA, SEC62, SCAMP5,
PBLD, SLC43A2, PGM5, ARMCX3, SLC22A23, FAM107B, H2BC5, DPH3, DDAH1, MID1, TXNDC16, PLEKHA1, H2BC13, SERINC1

Study: PMC3702285
